Organism: Caenorhabditis elegans
Source: Gene Ontology annotations
Aspect: biological process
Evidence codes: IDA direct assay

Genes annotated directly (1):
- tmem-135 (Transmembrane protein 135 homolog): acts upstream of or within, IDA PMID:21151927

GO term: positive regulation of mitochondrial membrane potential
Any process that activates or increases the frequency, rate or extent of establishment or extent of a mitochondrial membrane potential, the electric potential existing across any mitochondrial membrane arising from charges in the membrane itself and from the charges present in the media on either side of the membrane.
Identifier: GO:0010918
Synonyms: elevation of mitochondrial membrane potential
Parent terms: is a positive regulation of membrane potential; is a regulation of mitochondrial membrane potential
